Organism: Homo sapiens
Source: GenCC gene-disease validity submissions

Genes (1):
- KIZ (kizuna centrosomal protein): definitive (autosomal recessive, ClinGen) PMID:20360305 PMID:24680887

Disease: KIZ-related retinopathy
Identifier: MONDO:0700232
